Organism: Caenorhabditis elegans
Source: Alliance of Genome Resources disease annotations
Evidence codes: IEA electronic annotation

Associated genes (1):
- pacs-1 (Phosphofurin acidic cluster sorting protein 2): implicated via orthology, IEA based on PACS2 (Hsa)

Disease: developmental and epileptic encephalopathy 66
A developmental and epileptic encephalopathy characterized by onset in the first days or weeks of life of seizures, global developmental delay with hypotonia, behavioral abnormalities, and dysmorphic features or ophthalmologic defects that has material basis in heterozygous mutation in the PACS2 gene on chromosome 14q32.
Identifier: DOID:0080446
Synonyms: DEE66; early infantile epileptic encephalopathy 66; EIEE66; PACS2-RELATED CONDITION
Parent terms: is a early infantile epileptic encephalopathy; is a autosomal dominant disease; is a developmental and epileptic encephalopathy
